# HMGB1 and IL1B in Neuronal Hyperexcitation

Organism: Homo sapiens
Source: Enrichr library Elsevier Pathway Collection
Set type: genes taking part in a curated pathway
Resource: http://www.transgene.ru/disease-pathways/

Genes (10):
- SRC (SRC proto-oncogene, non-receptor tyrosine kinase)
- SMPD2 (sphingomyelin phosphodiesterase 2)
- CASP1 (caspase 1)
- IL1RAP (interleukin 1 receptor accessory protein)
- MYD88 (MYD88 innate immune signal transduction adaptor)
- IL1B (interleukin 1 beta)
- HMGB1 (high mobility group box 1)
- IL1R1 (interleukin 1 receptor type 1)
- TIRAP (TIR domain containing adaptor protein)
- TLR4 (toll like receptor 4)
